Organism: Homo sapiens
Source: Harmonizome dataset GO Biological Process Annotations 2015
Set type: biological process

Genes (103):
TOB1, TOPORS, TCF7L2, TOR1AIP1, MAPK1, JUN, RPAIN, SYNE2, JAK3, ZBTB16, TMCO6, SUMO1, KPNA5, DAG1, KPNA1, RPL11, DRD1, PYGO1, SPTBN1, NUP155, KPNA2, RANBP17, IRS1, COL1A1, F2R,
KPNA7, ABCA7, SIX2, RANBP2, NCKIPSD, JAK2, SNUPN, SMO, PHIP, TOR1A, TPR, PDIA3, CTDNEP1, CNEP1R1, FYB1, KPNA4, HIKESHI, SIX4, TGFB3, RAN, CALR, IPO5, LMNA, KPNA6, PIK3R1,
TGFB2, XPO1, TRPS1, SPRN, RERE, TNPO3, STAT3, BANP, EGF, ING1, INTS13, DVL1, PPP1R10, NUP214, SUMO3, KPNA3, PTTG1IP, TXNIP, HTT, IPO13, PIKFYVE, NUP93, TGFB1, SIX1, ZFYVE9,
PPP3CA, HHEX, IPO7, IPO11, MDM2, MSX1, MCM3AP, IPO9, BMP4, PAF1, RPL23, SHH, BMP7, PML, TSC2, SYK, CFL1, HES1, CBLB, OSBPL8, AGT, NOP58, KPNB1, FGF9, PLRG1,
TOR1AIP2, PRICKLE1, HDGFL1

Set: protein localization to nucleus
A process in which a protein is transported to, or maintained in, a location within the nucleus. (Gene Ontology, GO_0034504)
Link: http://amigo.geneontology.org/amigo/term/GO:0034504
